Organism: Homo sapiens
Source: Enrichr library BioPlex 2017
Set type: proteins that physically interact with the named protein or belong to its complex
Resource: http://bioplex.hms.harvard.edu/

Genes (19):
ANXA4, BAG4, CCDC97, HSPA8, HSPBP1, NKAPD1, QPRT, RBM17, RBM7, SF3A1, SNRPA1, SNRPE, SNRPF, SNRPG, SNRPN, SPIN1, TRMT2A, USP47, ZRSR2

Gene list: SF3A3
